hsa-miR-3197
Homo sapiens, Enrichr library TargetScan microRNA 2017

Set type: predicted targets of a microRNA
Resource: http://www.targetscan.org/

Genes (885):
A2ML1, AAK1, ABCD1, ABCF2, ACOX1, ACVR2B, ADAMTS15, ADAMTS17, ADARB2, ADCYAP1R1, ADGRG1, ADH5, ADIRF, AFF3, AFG2A, AGMAT, AHRR, AK1, AKAP13, ALDH1B1, ALDH5A1, ALG1L1P, ALG9, ALS2CL, AMACR,
AMMECR1L, AMZ1, ANAPC2, ANKH, ANKLE2, ANKRD11, ANKRD23, ANKRD45, ANKS1A, ANKS1B, AP1B1, AP2A2, AP3S2, AP4E1, AP5Z1, APBA2, APBB2, APRT, AQP10, ARFGEF2, ARFRP1, ARHGAP1, ARHGAP11A, ARHGAP39, ARHGAP45,
ARHGEF19, ARL17A, ARPC2, ARPIN-AP3S2, ARSA, ARVCF, ASB10, ASB6, ASPNAT, ATG2B, ATOH7, ATP11AUN, ATP1B2, ATP2A3, ATP6V0D2, ATP6V1C1, ATP6V1H, ATRAID, ATXN3, AXL, BBS5, BET1L, BICD2, BLCAP, BLOC1S3,
BMP8A, BMP8B, BORCS8, BRSK2, BSDC1, C11orf87, C14orf119, C19orf25, C19orf47, C1orf174, C1orf226, C1QTNF8, C2CD2, C8orf82, CABLES1, CABLES2, CABP1, CACNA1C, CACNA1E, CACNB1, CACTIN, CADM3, CAMKK1, CARHSP1, CASK,
CASP10, CASP2, CASS4, CBARP, CBX6, CCDC106, CCDC137, CCDC24, CCDC71L, CCDC85C, CCDC9B, CCNQ, CD2BP2, CD36, CD96, CDAN1, CDC14B, CDCA4, CDCP1, CDIP1, CDK2AP2, CDK5R2, CDK6, CDK9, CDKN2D,
CDON, CDR2L, CELF2, CELF3, CENPP, CEP170B, CFAP418, CHID1, CHST3, CIDEB, CIT, CKLF, CLASP1, CLCN3, CLCN6, CLCN7, CLDN23, CLEC7A, CLIC5, CLPTM1, CLSTN1, CLTCL1, CMTM3, CMTM4, CNNM3,
CNNM4, CNTNAP2, COLGALT1, COMMD9, COPS7B, COXFA4L2, CPLX1, CREBZF, CRIPTO, CRTC1, CRYAA, CSPG4, CST7, CTBP2, CTF1, CTIF, CTNNBIP1, CTSV, CUX1, CXCL14, CYB5R3, CYB5R5, CYP1A2, CYP20A1, CYP24A1,
CYP26B1, CYP2W1, CYP46A1, CYS1, DAP, DAPK3, DBH, DBNDD1, DCAF11, DCAF7, DCANP1, DCTN5, DDA1, DECR2, DGCR8, DGKD, DGKE, DGKG, DHX40, DIDO1, DIO3, DIS3L2, DLG2, DLGAP4, DLX3,
DMAC2, DMWD, DNAJC11, DNAJC19, DNAJC5, DNPH1, DOK4, DOK6, DOLPP1, DPH1, DPP6, DRC3, DRC8, DSEL, DTX3L, DUSP18, DUSP9, DZIP1, ECE1, ECH1, ECSIT, EEF2K, EEFSEC, EEPD1, EFCAB5,
EFNA2, EFR3B, EIF2AK1, ELAPOR1, ELP3, ENO1, EP400, EPHA3, ERAL1, ESYT1, ESYT3, EVI5, EVL, EXTL3, FAHD1, FAM114A1, FAM131A, FAM168B, FAM181B, FAM217B, FAM3D, FAM43B, FAM53A, FAM89A, FAM89B,
FAT1, FBRS, FBXL14, FBXL18, FBXW8, FCGR2A, FECH, FFAR4, FGD2, FGF18, FGFRL1, FHIP2B, FLRT1, FMNL1, FNBP1, FOXD2, FOXE3, FOXJ3, FOXK1, FOXL2NB, FOXP2, FOXP4, FPGS, FRMD4A, FRMD8,
FXN, FXYD2, FXYD3, FXYD6-FXYD2, FZD1, FZD10, FZD4, GALNS, GAS7, GATAD2A, GCN1, GFER, GIGYF1, GIGYF2, GJC1, GLG1, GLI3, GLIS2, GLT1D1, GLTP, GMDS, GNAO1, GNAT1, GNG7, GOSR1,
GOSR2, GPER1, GPI, GPR153, GPRC5B, GPRIN1, GPS1, GPT2, GRAMD1A, GRAMD4, GRIN2D, GRIP2, GSPT1, GSTCD, GTPBP1, GTSF1L, H2BC21, HACE1, HAP1, HAPLN2, HAPLN4, HAS1, HAUS2, HAUS3, HDAC4,
HDLBP, HEATR1, HECTD4, HGSNAT, HIF3A, HLA-DRB1, HLA-DRB3, HMX1, HOOK3, HOXB6, HOXC6, HPCAL1, HPSE, HSD11B2, HSF4, HSH2D, HTR1D, HTR3D, ICA1L, ICMT, ID1, IDH3G, IFITM10, IGF1, IGF2,
IGFBP5, IGHMBP2, IHH, IKBIP, IL15RA, IL16, IL17RA, IL23R, IL5RA, ILF3, INCENP, ING5, INPP4A, IPO9, IRF4, IRGQ, ISOC1, ISY1-RAB43, ITIH5, ITPKC, IVD, JAK3, JAKMIP3, JMJD7-PLA2G4B, JOSD1,
JPT1, JUP, KAT6B, KAZN, KCNC3, KCNE5, KCNJ12, KCNN1, KCTD21, KDM4B, KDM6B, KHDC3L, KHK, KIAA0513, KIAA1210, KIAA1755, KIF1B, KIF3A, KIRREL3, KLC1, KLC2, KLF12, KLF13, KLHL30, KLHL36,
KLHL6, KNDC1, KRABD3, KREMEN1, KRT3, KRT71, KY, LAMA5, LCNL1, LDLRAD4, LEMD2, LETM1, LGI4, LIMD1, LIMD2, LIME1, LINC02902, LMAN2, LMX1B, LNX2, LPIN2, LRP3, LRPAP1, LRRC10, LRRC10B,
LRRC3, LRRC47, LRRC4B, LRRC55, LRRN2, LTBP4, LURAP1, LZTS1, MAFK, MAGED4, MAGED4B, MAGT1, MAP2K2, MAP3K3, MAPK4, MAPKAPK2, MAU2, MAVS, MB, MBD1, MBNL3, MBP, MCF2L, MCM5, MDM4,
MED15, MED22, MED24, MEFV, MEGF6, MELTF, MEX3D, MGLL, MICAL3, MID1, MIER1, MIMS1, MLANA, MLC1, MLLT1, MNX1, MPRIP, MPZL1, MRPS12, MRPS27, MRTFA, MTCL1, MTF1, MTMR3, MTR,
MTRR, MTX3, MVB12B, MXD1, MXI1, MYO1B, MYO1C, MYO1D, MYO5A, MYOM1, N4BP1, NACC2, NATD1, NCAPD3, NCAPH2, NCOA3, NCOR2, NCS1, NDEL1, NDST1, NEDD4L, NEO1, NFIC, NFYC, NHEJ1,
NIBAN2, NKAIN1, NLRP3, NPW, NRARP, NRBP1, NRM, NSD2, NT5C3B, NTN1, NTS, NTSR1, NUDT3, NUFIP2, NUPR1, NXPH3, ODAD1, OLFML2A, OLIG1, OR51E2, ORAI2, OSBPL2, OSBPL7, OSR1, OTOF,
OTP, OTUD3, OTUD7A, OTUD7B, OVCA2, PACS2, PACSIN1, PADI2, PAPLN, PARD3, PAX7, PCDHA9, PDE6B, PDRG1, PDSS2, PDXK, PEAK3, PELI2, PER2, PEX2, PEX5, PFKFB2, PFKFB3, PHC2, PHLDA3,
PHYHIP, PI4KA, PIGR, PIP5K1C, PITPNA, PKM, PKP1, PKP4, PLA2G4B, PLAC4, PLCXD1, PLEC, PLEKHA5, PLEKHA6, PLEKHG4B, PLEKHM1, PLEKHM2, PLEKHM3, PLGLB1, PLGLB2, PLVAP, PLXNA1, PNO1, PODXL, POMT2,
POU2AF1, PPFIBP1, PPIL2, PPP1CB, PPP1R16B, PPP1R1A, PPP1R3D, PPP1R3G, PPP2R2C, PPP2R3B, PPP2R5B, PPP2R5C, PPP2R5D, PPP5C, PRELP, PRKAA1, PRKAB1, PRKCA, PRR12, PRR23C, PRRG4, PSD3, PSEN2, PSMA5, PTGES,
PTGIS, PTPN2, PTPRF, PURB, PXDC1, QRSL1, R3HDML, RAB11B, RAB22A, RAB33B, RAB34, RAB3D, RAB43, RABEP2, RAI14, RALY, RAPGEF3, RAPGEF5, RASSF3, RAX, RBFOX1, RBM14, RBM19, RBM33, RBM38,
RBM4, RCAN2, RDH13, REEP6, RETREG3, RFFL, RFNG, RFT1, RFX2, RGMA, RGS12, RGS6, RHBDD1, RHOG, RHPN1, RIMS4, RIN3, RIPK1, RNF122, RNF220, RPL27A, RPP25, RPP38-DT, RPS10-NUDT3, RPS23,
RPS6KA2, RPS6KA3, RPTOR, RRP7A, RTF1, RTKN2, RTL6, RTL8A, RTL8B, RTN4RL1, RXRA, SAMD10, SASH1, SBF1, SCARF1, SCN1B, SCN4B, SCNN1D, SDC1, SDCCAG8, SDE2, SDK1, SDK2, SDS, SEC14L1,
SEC16A, SEC22C, SEC61A1, SELENOW, SEPTIN11, SEPTIN14, SETX, SF3B5, SFTPB, SFXN2, SGPL1, SH2D3A, SH2D5, SH3BP2, SH3GL1, SH3PXD2A, SH3PXD2B, SHF, SHISA6, SHISAL1, SHOX2, SIDT2, SIGIRR, SIN3B, SIPA1L3,
SIRT5, SIT1, SLC12A2, SLC12A3, SLC18A3, SLC19A4P, SLC22A13, SLC24A3, SLC24A4, SLC27A4, SLC29A1, SLC29A2, SLC35E2A, SLC37A2, SLC46A3, SLC48A1, SLC4A3, SLC6A1, SLC6A8, SLU7, SMAD9, SMARCC2, SMPD3, SNX15, SNX21,
SNX27, SNX8, SOCS1, SOCS3, SOCS4, SOX12, SP6, SP8, SPATA33, SPI1, SPN, SPOCK2, SPRN, SPTBN4, SPTBN5, SPTLC2, SRCIN1, SRL, SRPRA, SSTR5, ST3GAL2, ST6GAL1, ST8SIA1, ST8SIA2, STEAP4,
STK4, STRADA, STUM, STX11, STX3, STXBP1, SULF1, SURF4, SV2B, SYNDIG1, SYNGR1, SYNPO2, SYNPR, SYNRG, SYS1, SYT9, SZT2, TAF1C, TAF7L, TBKBP1, TEAD3, TECPR2, TEKT5, TENM4, TFAP2A,
TGFB2, THRB, TMED5, TMEM108, TMEM119, TMEM125, TMEM132E, TMEM185B, TMEM200B, TMEM201, TMEM248, TMEM259, TMEM266, TMEM69, TMEM79, TMEM9, TMPO, TNFRSF1B, TNFRSF8, TNFRSF9, TNFSF15, TNFSF8, TNNI1, TOM1L2, TOR1B,
TOR4A, TP73, TPPP, TRAF6, TRAF7, TRAPPC10, TRAPPC2, TRIB1, TRIM14, TRIM59, TRIM66, TRIM73, TRIM74, TRIM9, TRIO, TSC1, TSPAN10, TSPAN17, TSPAN33, TXNDC15, UBAC1, UBE2D2, UBE2D4, UBE2R2, UBE3B,
UBE3C, UCK2, UGT3A2, ULK1, ULK2, UNKL, UQCC6, UQCRQ, USP2, USP40, USP9X, VAMP1, VDR, VGLL4, VSIR, WDR35, WDR5, WDR55, WNT3A, WNT6, YWHAG, ZBTB3, ZBTB37, ZBTB8A, ZC3H12D,
ZC3H6, ZDBF2, ZDHHC23, ZDHHC3, ZFP41, ZFR2, ZFYVE28, ZKSCAN7, ZKSCAN8, ZNF280B, ZNF282, ZNF395, ZNF431, ZNF444, ZNF493, ZNF497, ZNF527, ZNF529, ZNF543, ZNF555, ZNF621, ZNF674, ZNF681, ZNF707, ZNF71,
ZNF714, ZNF737, ZNF746, ZNF780B, ZNF827, ZNF829, ZNF865, ZNRF1, ZSWIM5, ZXDC
